Phenotype: viable curved stubby septated vegetative cell
Species: Schizosaccharomyces pombe
Database: PomBase single-locus phenotype annotations
Description: A cell morphology phenotype in which a vegetatively growing cell is viable, contains one or more septa, and is curved along the long axis, and the cell diameter is larger than normal and the cell length is shorter than normal. In a curved cell, the long axis follows a smooth bend rather than a straight line.
Identifier: FYPO:0002406
Synonyms: curved stubby septated viable cell; viable curved stubby septated cell during vegetative growth; viable curved watermelon-shaped septated vegetative cell
Parent terms: is a septated vegetative cell; is a viable curved stubby vegetative cell

Genes whose perturbation gives this phenotype (1):
- med6 (mediator complex subunit Med6): med6delta (deletion, microscopy) PMID:23697806
